Organism: Macaca mulatta
Source: Gene Ontology annotations
Aspect: biological process
Evidence codes: IEA electronic annotation

Genes annotated directly (3):
- CIDEB (cell death inducing DFFA like effector b): involved in, IEA
- GNB3 (G protein subunit beta 3): involved in, IEA
- MBOAT7 (membrane bound O-acyltransferase domain containing 7): involved in, IEA

Further genes annotated to more specific terms (26):
APOA5, THRSP, C3, PNPLA2, NR1H3, A0A5F8AAQ7, SREBF1, SLC27A1, CNEP1R1, PRKACA, PLIN5, SORL1, APOC1, TMX1, APOA4, PAK4, NR1H2, SCARB1, KAT5, SIK1, PLIN1, APOH, LDLR, ABHD5, DAGLB,
SIRT1

GO term: regulation of triglyceride metabolic process
Any process that modulates the frequency, rate or extent of the chemical reactions and pathways involving triglyceride, any triester of glycerol.
Identifier: GO:0090207
Parent terms: is a regulation of lipid metabolic process
Regulates: regulates triglyceride metabolic process
Child terms with annotated genes: regulation of triglyceride biosynthetic process (14); regulation of triglyceride catabolic process (12); positive regulation of triglyceride metabolic process (16); negative regulation of triglyceride metabolic process (9)
